Organism: Homo sapiens
Source: ChEA3 tissue library, pancreas
Content: genes co-expressed with the factor in samples of this tissue

Co-expressed genes (300):
SENP1, SIRT1, KRR1, RNF169, NUP98, ZNHIT6, ZNF569, CCP110, SPAST, RMP64, WAPL, ASS1P12, ZNF507, USP13, LANCL2, URI1, OPA1, QRSL1, FBXO30, RFLNB, UBE2G1, ADNP2, POLR1E, HUS1, FBXO45,
NEU3, XPO4, EIF4G2, SSX2IP, RNF38, CTDSPL2, QTRT2, MED29, EIF5A2, CEP20, PAF1, USP37, RRN3, MYBL1, NUP153, ACOT12, C5orf22, HMX3, ZNF280C, TBC1D12, FOXO1B, WDR76, C10orf88, IMPA1, TCP1,
RP11-126O22.1, MSL2, CEP97, CCT6A, MOB1A, TBK1, OSTM1, HMX2, CBL, ZNF256, SHLD2, MSANTD3, PNO1, PPP6R3, ZKSCAN2, PSMC4, ECD, FBXO27, MPHOSPH9, FBL, POLR2D, SP3, HOXC12, FBXO17, CEP85,
ZNF644, LTV1, ZNF639, ASCC1, ZNF878, ZFR, RGS20, HHIPL2, RPS6KB1, USP12, SNIP1, DPY19L2P1, ALKBH8, WDR43, VMA21, GNL2, BIRC2, TLK2, ESX1, VN1R96P, RBM3, NRIP3, EID2, VAX1, AKT2,
RMC1, TIMM50, HOXC13, LIN54, LRRC8C, MED13L, NOL10, CTB-14A14.2, RPF1, PDCD2, DCLRE1A, YTHDC2, RAPGEF6, OTUD6B, TRPC1, B4GALT6, DDX43, INTS8, MCOLN2, ZNF267, LARP4, CFAP58, UBA2, RBM24, BRAP,
CDV3, DNA2, CBLL1, GNA12, KCNQ5, R3HDM1, DGKE, CARD18, THAP12, RP11-564D11.3, IDE, R3HCC1L, PCDHB6, KBTBD2, CA8, EIF3K, LSM14A, CCZ1B, CHD5, LATS1, H2AZ2, PRR35, UTP18, CDC40, PAXIP1,
ZNF780B, RSL1D1, SUPT5H, MYNN, HOXC10, BARX1, SLC25A32, ZFAND4, FBXO10, NIPA1, SMCR8, DCUN1D1, TP53TG3B, LRRC8B, ARMC8, ARL13B, ZNF407, CEP57L1, RP11-561N12.5, DDIAS, RPF2, STX2, GCFC2, TRIP12, DHX32,
TUB, DNAJC9, KIF25, PSME4, PARG, USP3, DDX6, TCEA1, ZUP1, MTRR, BLTP3B, POC5, DDX18, STK32B, DDX21, FAM169A, HBS1L, POPDC3, TBX1, SMU1, VRK2, BTBD1, GTF2E1, ELOVL2, KLHL15,
PARN, PRAME, HSPA4, NUP88, AMD1, HAUS2, RP1-302G2.5, FAM199X, OTULIN, RIOK1, USP45, PRIM2, METAP2, CTPS1, RAB11FIP2, FAM76B, VAMP7, ARMC2, CEND1, KRT32, TFAM, NAA50, RAD18, UTP15, ETF1,
DCAF13, NRG2, SMNDC1, SWAP70, TBCE, UBE2S, CFAP418, KCMF1, EIF4A2P2, ZNF143, DDX59, EIF1AD, VPS33A, NUCLEOLIN, CHORDC1, CTC-359D24.3, MED13, H3P4, TBCEL, LYST, RBFA, ANKRD40, STAG1, EOGT, MTRF1L,
CABYR, PHKA1, HTATSF1, NAA25, QSER1, TOPBP1, ZNF354A, SAMD4B, RPS16, GPATCH11, COIL, CLTA, RFX7, TMEM278, RNGTT, USP24, MDC1, FYTTD1, ZBED5, RRM2, HSF2, PCGF6, RP11-501C14.7, TRA2B, RRP15,
FXR1, B4GALNT1, HSPA9, EIF3EP1, PRMT3, ZBTB5, CYB5D1, USP31, MTM1, MYSM1, WDCP, EML1, VCPIP1, ZNF365, SS18, RP11-50E11.2, CRIPTOP7, TAF5L, FBXW11, SMG1P2, SIN3A, ARHGAP19, AIRIM, ZNF624, ERMARD

Transcription factor: ZBTB24 (zinc finger and BTB domain containing 24)
